# FOXQ1 (forkhead box Q1)

Organism: Homo sapiens
Source: ChEA3 tissue library, circulatory
Content: genes co-expressed with the factor in samples of this tissue

Co-expressed genes (300):
CRABP1, HTR3A, FGL1, OLFM1, LY6L, KLK13, MTATP6P18, DUX4L52, CEACAM18, FOXJ1, F11, PLA1A, PCSK6, IHH, ST6GALNAC1, MYCN, TACR3, ST6GALNAC2, GLRXP1, NUP58P1, DCDC2C, KLK10, PGBD4P8, LHCGR, RTP5,
ABCB1, COLEC10, FOXF2, TMEM174, GCGR, PTCH1, CLU, ORM1, ATP4B, ABHD2, AC090954.5, AC019185.2, CHGA, BEND4, SLC16A14, DLK1, LYZL1, C1QTNF6, OR10A3, ORM2, IL31RA, BHMT, GCG, TMEM120A, ADIPOR1P1,
PRPF38AP1, SCARA3, KLKB1, CNTRL, PON2, PCTP, TTTY25P, LL0XNC01-16G2.1, RP11-536P16.5, CTD-2033D24.2, ANKRD20A10P, CARTPT, RP11-451O18.1, UNC93B4, RPS3AP53, ASRGL1, ZIC3, ABCC1, ITGA6, ATP9A, GPR20, CACHD1, RAI2, RTBDN, THBD,
RP1-144F13.4, SCAP, ALDH7A1, CERS4, RP11-403B2.10, MBOAT1, TLX3, GUCY1B2, LXN, FOXF1, OBSCN-AS1, DUSP15, TMEM100, YWHAZP8, FGFBP3, MPPED1, ANKS1A, HABP2, RP11-106M3.5, NTN1, RP11-434H6.2, FRY, CCL24, LHFPL2, DIO3,
RP1-164L12.1, RHBDL3, MTCO1P45, LTBP1, GALC, OR7E55P, TRAV8-6, EMILIN3, RAC1P9, AC009963.6, SCUBE2, FAF2P1, KCNK12, RP1-203P18.1, ALKAL1, COL6A4P1, ZNF705B, SLC7A3, DNAJC5G, HMGB3P30, CHST2, CFAP91, ADGRA3, FNBP1, PHF8,
CCDC3, WBP1LP8, OR10A6, ITGB5, JAG1, COL4A2, TMX4, SHISA3, SLC38A2, NTF6A, TSPAN12, RP11-349A22.3, SRSF1P1, PROKR2, GALNT18, NAAA, APLP2, SH2D7, DAG1, RP3-469D22.1, MAOA, ERICH5, SLC30A3, LAPTM4BP1, SP5,
RP11-382N13.4, LPIN2, AL078584.1, CTC-535M15.1, CMTM6, PTPRN2, AF186192.5, TBC1D14, RP11-744D14.1, CSTP2, RP11-79P5.3, GGA2, CTD-2140B24.4, NATP, NOS2P2, MMD, MEPE, UQCRFS1P2, BCOR, CST2, FAXC, TIMELESS, CHRM1, RP11-662I13.1, CTD-2021A8.2,
RP11-158I3.1, THUMPD1P1, RP11-326C3.4, RP11-510I6.2, MT1HL1, CNNM3, LDLRAD3, LRRC37A4P, RP11-684B2.5, ARHGEF17, PAPLN, COL9A2, TSPAN33, CIB2, C1orf115, RCN2, PPP3R2, TRAM2, LRRC55, BMPR2, TXNDC16, CCDC25, SNRPCP6, RALGPS2, ZNF322P1,
CH17-262O2.1, ENHO, SCARB2, RPS20P5, SAMD14, TIAM2, TBC1D2B, AC072061.2, RP1-232L24.4, CRYBA4, CA11, OR5E1P, OR2D2, NXPE3, CICP17, CXorf49, CXorf49B, RP11-342M1.6, NMUR2, LAPTM4BP2, RP11-486E2.1, PRR13P4, SERPINB1, STING1, TNFSF10,
HMGN2P8, RP11-757H14.2, AK3, ADD1, ASNSP3, FBN3, PRUNE1P1, FBXO45, LPCAT3, SEPTIN3, TNRC18, HMGN2P31, TMT1A, CTNND1, BAZ2A, SUN1, CCNB3, FTMT, CR1L, WIZP1, STK26, HTT, TLL1, KCNF1, PIEZO1P1,
RP11-21C4.4, PACSIN2, VGLL4, TM7SF2, EIF2AK1, CHCHD7, FOXA3, YLPM1, AP2B1, IL17B, CLCN5, TGOLN2, ALDH16A1, RP1-152L7.5, ALG1L8P, RCC2P4, MRPS21P6, DPY19L4, UTS2R, MTCYBP18, AC005077.5, PXDN, APP, GPR174, HLA-A,
ZNF608, FAM222A, RP13-672B3.2, TGIF1P1, RPS2P46, CST1, FZD6, FOSL1P1, NFE2L3P1, TMEM245, CRTAP, ZFP64P1, AC125238.2, SLC46A2, RP11-8J9.5, TERF2, SLC23A2, TMTC1, VCL, SCNN1B, PAN2, RP11-641A6.5, KB-1562D12.2, NXF4, HGSNAT
